PMC3664578-pone.0064868.s002.xlsx-Fig1-Table1-Genes Down-Regulated By CD40L IL4 D7 V Resting B Cells P 0 01 FC 1 5 N 272
Homo sapiens, Enrichr library Rummagene signatures

Study: PMC3664578
Set type: gene sets mined from supplementary tables of open-access papers
Resource: https://rummagene.com/

Labelled down (281):
ABCA1, ABCB1, ABCG1, ACSM3, ACTL7A, ADNP2, AKAP8, AMIGO3, ANKRD49, AREG, ARID5A, ARL4A, ARRDC2, ATF3, B9D2, BACH1, BANF1, BAZ2A, BCL7B, BORCS5, BRD1, BTBD9, BTG2, C5AR1, CA2,
CASZ1, CCDC93, CD55, CD69, CDC42, CDKN1A, CEMIP2, CFAP45, CFL2, CHMP1B, CHPT1, CKAP4, COX4I1, CR1, CR1L, CREBBP, CRIP1, CRY2, CSGALNACT1, CSH1, CSH2, CSHL1, CSRNP1, CWC25, CXCL16,
CXCR4, CYCS, CYRIA, DBF4, DDX24, DNAJB1, DNAJB13, DNMBP, DPH3, DPH3P1, DUSP1, DUSP10, DUSP2, DUSP5, EBF1, EEF1A1, EEF1A1P5, EIF1, EIF1AD, EIF1B, EIF4H, EMP3, ENC1, EZR, FBXO33,
FCGR2A, FCN1, FCN2, FFAR1, FOS, FOSB, FOXD4, FOXD4L1, FOXD4L3, FOXD4L4, FOXD4L5, FOXD4L6, FTH1, FUNDC2, GAB2, GAB4, GABARAPL1, GABARAPL3, GABPB1, GADD45B, GCM1, GH1, GH2, GPR151, H3-3A,
H3-5, HBB, HBD, HECA, HES1, ICOSLG, ID1, IDS, IER2, IFNGR2, IL12A, IL1B, IL6, ILKAP, IQCN, IQSEC1, IRAK3, IRF2BP2, IRF2BPL, IRS2, ITPRIP, JMY, JOSD1, JUN, JUNB,
JUND, KAT7, KCNH8, KDM6B, KLF10, KLF11, KLF2, KLF4, KLF6, KLF9, LCE1B, LCE1C, LCE1E, LYN, MAPKAPK2, MEF2D, MKNK2, MOAP1, MORF4L1, MPP7, MXI1, MYADM, MYLIP, NDRG1, NFKBIA,
NFKBIB, NINJ1, NLRP1, NOCT, NR4A1, NR4A2, NUAK2, NXF1, OVGP1, P2RX5, PAQR3, PDE1B, PDE4D, PEG10, PELI1, PELI2, PER1, PHF1, PIGA, PIK3IP1, PIM2, PMAIP1, PNRC1, PPBP, PPFIBP2,
PPP1R15A, PPP1R15B, PRDM2, PRDM4, PRKCE, PRNP, PTMA, PTS, PXDC1, PYGM, R3HDM4, RAB11FIP1, RAPGEF1, RARA, RASA3, RASGEF1B, RASGRP2, RBM3, RBM38, RBSN, RELB, REM2, RGCC, RGS2, RHOB,
RHOH, RNF139, RPGR, RPL30, RPS15, S1PR1, SAMD8, SELENOK, SERTAD1, SF1, SGK1, SH2B3, SIK1, SLC25A26, SLC25A28, SLC49A4, SLC5A6, SMAD3, SMAD7, SMAP2, SMURF1, SNAP91, SNX9, SOCS3, SOX5,
SPOCK2, SPRY1, STRAP, STX5, TAGAP, TAGLN, TAMALIN, TCP11L2, TEX14, TGFB1, THBS1, THEMIS2, TLR2, TMEM183A, TMEM183BP, TNFRSF13C, TNFSF9, TP53INP2, TRA2A, TRAF4, TSC22D2, TSC22D3, TSPYL1, TSPYL2, TSPYL6,
TTLL13, TUBA1A, U2AF1, UBALD2, UBC, USP15, USP3, USP30, USP36, VCAN, VPS37B, WDR45B, YBX3, YPEL5, ZBTB10, ZBTB16, ZBTB21, ZBTB43, ZC3H12A, ZDHHC23, ZFAND2A, ZFP36, ZFP36L2, ZNF317, ZNF329,
ZNF394, ZNF395, ZNF711, ZNF821, ZXDA, ZXDB
